ovary adenocarcinoma
Homo sapiens, Harmonizome dataset DISEASES Text-mining Gene-Disease Association Evidence Scores

An ovarian carcinoma that derives_from epithelial cells of glandular origin. (Human Disease Ontology, DOID_3713)

Set type: disease
Association: gene-disease associations from automated text-mining of biomedical literature
Measurement: association by text-mining

Genes (279):
ARID1A KRT7 ASTL TP53 LACTB2 ZNF217 COL16A1 AARSD1 KRT20 KRT72 WT1-AS RBMS1 ESR1 PPP2R1A SERPINB11 VASH2 NOM1 SGPP1 GSTK1 NBPF8 CHAD LMX1A FGF16 BAX SHROOM2
AFP UBE4A CAMK2N2 ZG16B SPOCK2 SEMA3E USP2 PIK3CA TIPE2 TNFSF10 SFRP5 MFAP5 CLDN15 SKP2 CDX2 ZIC4 CHST4 PNPT1 FOLR2 FCGBP ANXA4 ABCF2 IRAG2 ESR2 PLXND1
MUC16 MUC21 PAEP FSHR NEU4 CBX7 CDH1 RGPD3 CLDN3 CXCL14 BRCA1 LGALS7 PGR PTEN MMP2 USP14 SLC45A3 CD44 ERBB2 KRAS FOLR1 HNF1B CSK MTOR POLE
PPP2R1B SPON1 ONECUT3 SDC3 PCNA SAA4 PZP ANKRD1 SMAD4 GNRH2 GPX3 REEP5 TCF21 MSH3 BIRC5 NBPF10 EMP2 NR5A1 GNRHR PITX2 CILK1 EPHB1 NEU3 FN1 ALPP
SERPINB5 SART1 AHRR ZEB2 GNB1L AMY1A AMY1B AMY1C TRPC4 CEACAM6 VASH1 LGALS7B ICAM3 SEBOX BCL2 CDKN2A RANBP2 PRSS8 HRAS WT1 IRF9 HIF1A ALPG ALPL BID
BCAM TOP1 AKT1 NEU2 IL6ST PEG3 ATP2B1 ETV5 BCL2L1 SMAD3 PTHLH ARHGDIB CALB2 LTBP3 GAST FST TWNK HTRA3 IFI30 CAND2 GNRH1 GPC1 CLDN7 OR2AG1 VEGFA
MUC5B CRABP1 LTBP2 MSLN NRAS MCAM CSH1 CEACAM5 PPP1R15A CSH2 SP3 MSH6 KLK10 ACTA2 GPC3 UPK3A ITGA3 ABCB1 TGFB1 MSH2 KRT4 EGFR LONP1 ST6GAL1 SLC2A1
CASP3 IGFBP7 CASP8 BRCA2 BAD LIFR TRPC3 HHAT RAB8A MYEF2 CACNA1B KRT18 THBS2 PDGFA MRI1 GRIA2 EIF4EBP1 AR SNAI1 MET MIB1 HSP90AA1 HOXA10 IFNAR1 GNB1
MAP3K20 TRPC1 TFPI2 ASPH CLDN4 PROM1 NME1 H2AX JMJD6 INSL3 MYBL2 IFNAR2 PPP1CA PLAU HTRA2 JUP CYP19A1 TNFRSF10B MAPK1 TAGLN COL4A5 HTRA1 NANOG MGP VIL1
MN1 FTL FTH1 MGAT5 THY1 KCNMA1 KLKB1 AMACR AURKA SACS ST14 NFIA NFIB ALPI PIK3CG CDH13 PALB2 KRT10 SMAD2 IGFBP3 GSS ZEB1 GSTM2 MUC2 NFIC
NKX2-1 NFIX STS SFRP1 SMARCA4 RPS6 TP53AIP1 PTPA MYC CACNA1A CTNNB1 THBD RUNX1 TERT GKN2 LYZ MAP4 MUC1 ABO MNX1 IVL RASSF1 TAP1 GSTP1 IGFBP1
RPS6KB1 SPP1 ACP3 PDPN
